GO term: branchiomotor neuron axon guidance
Species: Danio rerio
Database: Gene Ontology annotations
Description: The process in which a branchiomotor neuron growth cone is directed to a specific target site. Branchiomotor neurons are located in the hindbrain and innervate branchial arch-derived muscles that control jaw movements, facial expression, the larynx, and the pharynx.
Identifier: GO:0021785
Synonyms: BMN axon guidance; branchial motor axon guidance; special visceral motor neuron axon guidance
Parent terms: is a motor neuron axon guidance
Aspect: biological process
Evidence codes: IMP mutant phenotype

Genes annotated directly (2):
- capn1a (calpain 1, (mu/I) large subunit a): acts upstream of or within, IMP PMID:27153400
- rest (RE1-silencing transcription factor): acts upstream of or within, IMP PMID:22951640
